Organism: Mus musculus
Source: miEAA, GO Annotations indirect mature

microRNAs (16):
mmu-miR-3473a mmu-miR-883b-5p mmu-miR-425-5p mmu-miR-421-3p mmu-miR-499-3p mmu-miR-17-5p mmu-miR-505-3p mmu-miR-3569-3p mmu-miR-132-3p mmu-miR-185-5p mmu-miR-717 mmu-miR-882 mmu-miR-212-3p mmu-miR-452-3p mmu-miR-1943-5p mmu-miR-683

microRNA set: positive regulation of ATPase-coupled calcium transmembrane transporter activity (GO:1901896)
